GOCC_ACTIN_CYTOSKELETON
Homo sapiens, MSigDB 2026.2.Hs, GO cellular component

actin cytoskeleton

Exact source: GO:0015629

Members (668):
ABI1, ABI2, ABI3, ABITRAM, ABL1, ABL2, ABLIM1, ABLIM2, ABLIM3, ABRA, ACKR2, ACP3, ACTA1, ACTA2, ACTB, ACTBL2, ACTC1, ACTG1, ACTG2, ACTL10, ACTL7B, ACTL8, ACTL9, ACTN1, ACTN2,
ACTN3, ACTN4, ACTR10, ACTR1A, ACTR1B, ACTR2, ACTR3, ACTR3B, ACTRT1, ACTRT2, ACTRT3, ADAM17, ADAM8, ADCY6, ADCY8, ADD1, ADD2, ADGRA2, ADGRV1, AFAP1, AFAP1L1, AHNAK, AIF1, AIF1L, AKAP13,
ALDOA, AMN, AMN1, AMOT, AMOTL2, AMPH, ANGPT1, ANKRD24, ANKS4B, ANLN, ANTXR1, ANXA1, AOC3, AP2A1, APC2, APP, AQP5, ARAP1, ARF6, ARHGAP21, ARHGAP35, ARHGAP36, ARHGAP6, ARHGEF2, ARHGEF5,
ARL4C, ARPC1A, ARPC1B, ARPC2, ARPC3, ARPC4, ARPC5, ARPC5L, ARSJ, ASAP1, ASB2, ATP6V1A, ATP6V1B1, ATP6V1B2, ATP8B1, AUTS2, AVIL, B4GALT1, BAG3, BAIAP2, BAIAP2L1, BBS2, BIN1, BIN2, BIN3,
BLOC1S6, BMF, C10orf90, CA9, CALB1, CALB2, CALD1, CALML4, CAP1, CAPG, CAPN2, CAPZA1, CAPZA2, CAPZA3, CAPZB, CARMIL1, CARMIL2, CASK, CATIP, CBLIF, CCDC102A, CD24, CD2AP, CD302, CD44,
CDC14A, CDC42, CDC42BPA, CDC42BPB, CDC42EP1, CDC42EP3, CDC42EP4, CDH1, CDH2, CDH23, CDHR2, CDHR5, CDK5, CEACAM1, CEACAM16, CEACAM20, CFL1, CFL2, CGN, CGNL1, CIB1, CIB2, CLCA1, CLDN5, CLIC4,
CLIC5, CLRN1, CLRN2, CNN1, CNN2, CNN3, CNP, COBL, CORO1A, CORO1B, CORO1C, CORO2A, CORO2B, CORO6, CORO7, COTL1, CRB1, CRK, CRMP1, CRYAB, CTNNA1, CTNNA2, CTNNB1, CTTN, CTTNBP2,
CTTNBP2NL, CUBN, CXADR, CYBA, DAAM1, DAG1, DAPK1, DBN1, DBNL, DCTN2, DCTN3, DCTN4, DCTN5, DCTN6, DCXR, DEF6, DENND2A, DGKH, DHX9, DIAPH1, DIAPH2, DIAPH3, DIXDC1, DLC1, DMD,
DMTN, DNAJA3, DNAJC24, DNALI1, DNM2, DOCK4, DOCK5, DPEP1, DPYSL3, DST, DSTN, DUSP22, DYNC1H1, DYNC2I2, DYNLL2, DYRK1A, EEF1A1, ELMOD3, ENAH, ENPP7, EPB41L2, EPHA4, EPHB1, EPS8, EPS8L2,
ERC1, ERMN, ESPN, ESPNL, EVL, EXOC4, EZR, FABP2, FAM107A, FARP1, FBLIM1, FCHSD1, FCHSD2, FCRL3, FER, FERMT2, FERMT3, FGD4, FGF13, FGR, FHDC1, FHL2, FHL3, FHOD1, FILIP1,
FILIP1L, FKBP15, FLII, FLNA, FLNB, FLOT1, FLOT2, FMN1, FMN2, FMR1, FOXA1, FSCN1, FSCN2, FSCN3, FYB1, FYN, FZD3, FZD9, GABARAP, GAP43, GAS2, GAS2L1, GAS2L2, GAS2L3, GBP1,
GDPD2, GJB6, GMFB, GMFG, GPM6A, GRXCR1, GRXCR2, GSN, GYS2, HAP1, HAX1, HCK, HIP1, HIP1R, HLA-G, HNRNPC, HNRNPK, HOMER2, HSPB7, HYAL2, ICAM2, IFIT5, IFT20, IGF2BP1, INF2,
INPPL1, IPP, IQGAP1, IQGAP2, ITGA3, ITGAV, ITGB1, ITGB3, ITPKA, ITSN1, IZUMO1R, JAM3, KALRN, KAT2B, KEAP1, KIF9, KITLG, KLHL17, KLHL2, KLHL20, KNCN, KPTN, KRT19, LAD1, LANCL2,
LASP1, LCP1, LDB3, LHFPL5, LIMA1, LIMCH1, LIMD2, LLGL1, LLGL2, LMO7, LMOD1, LMOD2, LMOD3, LOXHD1, LPP, LPXN, LRRK2, LSP1, LUZP1, LY6G6D, MACF1, MAEA, MAP2, MARCKS, MARK2,
MED28, MICAL1, MICALL2, MISP, MLPH, MORN4, MPP1, MPRIP, MSN, MSRB1, MST1R, MTM1, MTPN, MTSS1, MTSS2, MTTP, MUC20, MYADM, MYH1, MYH10, MYH11, MYH13, MYH14, MYH15, MYH16,
MYH2, MYH3, MYH4, MYH6, MYH7, MYH7B, MYH8, MYH9, MYL1, MYL11, MYL12A, MYL12B, MYL2, MYL3, MYL4, MYL5, MYL6, MYL6B, MYL7, MYL9, MYLK, MYLK3, MYO10, MYO15A, MYO16,
MYO18A, MYO18B, MYO19, MYO1A, MYO1B, MYO1C, MYO1D, MYO1E, MYO1F, MYO1G, MYO1H, MYO3A, MYO3B, MYO5A, MYO5B, MYO5C, MYO6, MYO7A, MYO7B, MYO9A, MYO9B, MYOT, MYOZ1, MYOZ2, MYOZ3,
MYRIP, MYZAP, NCKAP1, NCOA5, NEB, NEBL, NEXN, NF2, NGDN, NHERF1, NLGN1, NOS1AP, NOSIP, OPHN1, OSBPL2, OSBPL3, OTOP1, PAFAH1B1, PAK1, PALLD, PALM, PALMD, PARVA, PARVB, PARVG,
PAWR, PCDH15, PDCD6IP, PDGFA, PDGFRA, PDLIM1, PDLIM2, PDLIM3, PDLIM4, PDLIM5, PDLIM7, PDPN, PDXP, PDZD7, PDZK1, PEAK1, PEAK3, PGM5, PHLDB2, PIEZO1, PIEZO2, PJVK, PKHD1L1, PKNOX2, PLEC,
PLEKHG6, PLEKHH2, PLS1, PLS3, PODXL, POF1B, POTEE, POTEF, POTEI, POTEJ, POTEKP, PPP1R12A, PPP1R12B, PPP1R12C, PPP1R9A, PPP1R9B, PRICKLE4, PRKCB, PRKRIP1, PROM1, PROM2, PTK2, PTPN12, PTPRH, PTPRQ,
PVALEF, PXN, RAB5A, RAC1, RAC2, RAC3, RAI14, RAPGEF3, RAPH1, RCSD1, RDX, RFLNA, RFLNB, RHOC, RHOQ, RHOU, RIGI, RINL, RIPOR2, RND1, RTKN, RUFY3, S100P, SAMD14, SCIMP,
SCIN, SCN8A, SCNN1D, SEPTIN10, SEPTIN11, SEPTIN12, SEPTIN2, SEPTIN7, SEPTIN9, SH2B2, SH3GL1, SH3PXD2A, SH3PXD2B, SHROOM1, SHROOM2, SHROOM3, SHROOM4, SHTN1, SIGLEC10, SIPA1L1, SIPA1L3, SLC10A2, SLC26A2, SLC27A4, SLC2A1,
SLC38A4, SLC4A7, SLC6A6, SLC7A11, SLC7A5, SLC7A8, SMTN, SNCA, SNX9, SORBS1, SORBS2, SPATA13, SPECC1, SPECC1L, SPEF1, SPN, SPRY2, SPTA1, SPTAN1, SPTB, SPTBN1, SPTBN2, SPTBN4, SPTBN5, SRC,
SRCIN1, STARD10, STK17B, STK38L, STOML2, STRC, STRCP1, STX1A, STX4, SVIL, SWAP70, SYNE2, SYNPO, SYNPO2, SYNPO2L, SYTL1, TAGLN2, TAGLN3, TAOK2, TBC1D10A, TBC1D10C, TEK, TENM2, TGFB1, TIAM2,
TJP1, TLN2, TLNRD1, TM4SF19, TMC1, TMC2, TMEM63B, TMOD1, TMOD2, TMOD3, TMOD4, TMSB15A, TMSB15B, TMSB15C, TNNC1, TNNC2, TNNI1, TNNI2, TNNI3, TNNT1, TNNT2, TNNT3, TNS3, TPM1, TPM2,
TPM3, TPM4, TPRN, TRIOBP, TRIP6, TRPV4, TSC1, TSPEAR, TTC17, TTN, TTYH1, TUBB3, TWF1, TWF2, UBE2K, UBE2Q1, UNC5C, USH1C, USH1G, USH2A, UTRN, VANGL2, VASP, VCAM1, VCL,
VEZT, VIL1, VILL, VPS18, WAS, WASF1, WASF2, WASH3P, WASL, WDR1, WHRN, WIPF1, WWOX, XIRP1, XIRP2, YES1, ZNF185, ZYX
